Curated Gene Ontology annotations of one organism
Evidence codes: ISS sequence or structural similarity

mitochondrial inner membrane (cellular component, GO:0005743)
- mt-cyb (Cytochrome b): located in, ISS

Organism: Amphilophus citrinellus
